Set: Restless legs syndrome susceptibility to 3
Species: Homo sapiens
Database: Enrichr library Rare Diseases GeneRIF Gene Lists
Set type: genes associated with a disease
Resource: https://www.ncbi.nlm.nih.gov/gene/about-generif

Genes (14):
- NOS1 (nitric oxide synthase 1)
- TEF (TEF transcription factor, PAR bZIP family member)
- MIR330 (microRNA 330)
- MAP2K5 (mitogen-activated protein kinase kinase 5)
- PTPRD (protein tyrosine phosphatase receptor type D)
- MAOB (monoamine oxidase B)
- MAPT (microtubule associated protein tau)
- PHYH (phytanoyl-CoA 2-hydroxylase)
- PRKN (parkin RBR E3 ubiquitin protein ligase)
- TRAPPC6B (trafficking protein particle complex subunit 6B)
- BTBD9 (BTB domain containing 9)
- MEIS1 (Meis homeobox 1)
- MAOA (monoamine oxidase A)
- SKOR1 (SKI family transcriptional corepressor 1)
